# ornithine decarboxylase activator activity

Organism: Homo sapiens
Source: Gene Ontology annotations
Aspect: molecular function
Evidence codes: EXP inferred from experiment; IBA biological aspect of ancestor; IDA direct assay; IEA electronic annotation; ISS sequence or structural similarity

Binds to and increases ornithine decarboxylase activity.

Genes annotated directly (3):
- AZIN1 (antizyme inhibitor 1): enables, IDA PMID:17900240; IEA; IBA
- AZIN2 (antizyme inhibitor 2): enables, IDA PMID:17900240; ISS; IBA; IEA
- ODC1 (ornithine decarboxylase 1): enables, EXP PMID:10623504

Identifier: GO:0042978
Parent terms: is a enzyme activator activity; is a ornithine decarboxylase regulator activity
